abnormal inner ear morphology
Mus musculus (genes given as human orthologs), Harmonizome dataset MPO Gene-Phenotype Associations

any structural anomaly of any components of the labyrinth, including the semicircular canals, vestibule and cochlea (Mammalian Phenotype Ontology, MP_0000026)

Link: http://www.informatics.jax.org/searches/Phat.cgi?id=MP:0000026
Set type: phenotype
Association: gene-phenotype associations from phenotyping studies of knockout mice
Measurement: association by various assays depending on phenotype

Genes (225):
SEC24B, BBS4, SYNJ2, COL11A2, OTOF, IGF1, NOTCH1, THRB, NGFR, IFT88, SLC4A7, IDUA, MYO15A, OTOP1, LAMA2, LRTOMT, FGF20, BBS1, CYS1, KIT, TMPRSS3, OTOA, LMO4, SLC26A5, ATOH1,
NR4A3, HES1, RDX, BLOC1S6, UCN, PSAP, SRRM4, OTOS, PDZD7, ANP32B, CLDN9, FSCN2, ATP6V0A4, BMP7, LRP6, USH1C, TSHR, SLC4A11, NTN1, TMC1, VANGL1, NOXO1, PTPN11, JAG2, MKS1,
HOXA2, HOXB2, TRIOBP, HPN, MARVELD2, BARHL1, SCARB2, FGFR2, FGF10, BLOC1S5, KCNJ10, PCDH15, SLC26A4, SIX1, GATA3, TECTB, CLRN1, TNFRSF11B, POU4F3, GRXCR1, STRC, MAFB, PTPRQ, CHRD, TGFB2,
HOXA1, GRID1, TUB, LOXHD1, FOXI1, NFIX, HMX3, GJB6, CLDN11, KCNQ4, USH1G, ACAN, FBXO2, TBX10, NFKB1, TMIE, EDNRB, TSPAN12, APOE, SLC12A7, EPS8L2, OTOG, MKKS, KCNQ1, FIGN,
AP3D1, CLDN14, NOX3, SUN1, FGF9, SOD1, ATG4B, LRIG3, SHH, ELMOD1, SLC30A4, CALCB, NR2F1, SOX2, CDKN1B, GLI3, COL4A3, JAG1, PAX3, WHRN, CDH23, MYO6, TBX1, ADGRV1, CELSR1,
ZEB1, SLC12A2, VANGL2, CACNA1D, CASP3, NDP, GBX2, GPX1, ROR2, MSRB3, GABRB2, NTRK2, MYO7A, FGFR1, FZD4, FAS, CLIC5, CDKN2D, NTRK3, SLC1A3, FOXI3, CYBA, MAN2B1, ATP8B1, EPS8,
HES5, ATF2, LMX1A, FAT4, TYRP1, DUOX2, SFSWAP, KCNMA1, BSN, ACTG1, FGFR3, SLITRK6, MITF, OC90, SYNE4, PTK7, FUZ, PHEX, PRRX1, GABRA5, LRP2, HMX2, LHFPL5, SPRY2, PAX2,
SOBP, ATG5, BDNF, IGF1R, THRA, DLX5, SCRIB, POU3F4, SLC19A2, DUSP6, FGF3, PAX8, COL11A1, ATP2B2, EMX2, NAGLU, S1PR2, CHRNA9, USH2A, TPO, ESR2, LOC102723475, GSDME, MCOLN3, DVL3,
DCHS1, EFNB2, EYA1, BMP4, MYO3A, GABRB3, MPV17, TECTA, CHD7, GFI1, WDPCP, SLC17A8, POLG, SLC12A6, ITGA8, COL9A1, HR, ESPN, CHRNA10, MIR96, ALG10, OTX1, NOG, HSPG2, CACNG2
